Organism: Homo sapiens
Source: Rat Genome Database disease ontology annotations
Evidence codes: ISO sequence orthology

Genes annotated directly (1):
- MIR155 (microRNA 155): ISO PMID:28978688

Disease: Endotoxin Hyporesponsiveness
Identifier: DOID:9006162
Parent terms: is a primary immunodeficiency disease
